mitochondrial DNA depletion syndrome 16B
Rattus norvegicus, Rat Genome Database disease ontology annotations

A mitochondrial DNA depletion syndrome characterized by childhood onset of progressive neuroophthalmic manifestation including optic atrophy, mixed polyneuropathy, spinal and cerebellar ataxia and generalized chorea that has material basis in homozygous mutation in the POLG2 gene on chromosome 17q23.

Identifier: DOID:0070447
Synonyms: MITOCHONDRIAL DNA DEPLETION SYNDROME 16B (NEUROOPHTHALMIC TYPE); MTDPS16B
Parent terms: is a autosomal recessive disease; is a mitochondrial DNA depletion syndrome; is a choreatic disease; is a polyneuropathy; is a optic atrophy; is a Spinocerebellar Ataxias
Evidence codes: ISO sequence orthology

Genes annotated directly (1):
- Polg2 (DNA polymerase gamma 2, accessory subunit): ISO from OMIM
